# gabrq

Organism: Homo sapiens
Source: Harmonizome dataset GeneRIF Biological Term Annotations
Set type: biological term
Association: gene-biological term associations from literature-supported statements describing functions of genes
Measurement: association by literature curation

gamma-aminobutyric acid (GABA) A receptor, theta. The gamma-aminobutyric acid (GABA) A receptor is a multisubunit chloride channel that mediates the fastest inhibitory synaptic transmission in the central nervous system. This gene encodes the theta subunit of the GABA A receptor. The gene is mapped to chromosome Xq28 in a cluster of genes including those that encode the alpha 3 and epsilon subunits of the GABA A receptor. This gene location is also the candidate region of two different neurologic diseases: early-onset parkinsonism (Waisman syndrome) and X-linked mental retardation (MRX3). [provided by RefSeq, Nov 2009] (NCBI Entrez Gene Database, 55879)

Genes (4):
GABRQ, GABRE, GABRA3, GABRA4
